# Exc L5 Themis Slc22A18 (id:218)

Organism: Homo sapiens
Source: Enrichr library HuBMAP ASCT plus B augmented w RNAseq Coexpression
Set type: marker genes of a cell type
Resource: https://hubmapconsortium.github.io/ccf-asct-reporter/

Genes (96):
- ABL2 (ABL proto-oncogene 2, non-receptor tyrosine kinase)
- ACBD7 (acyl-CoA binding domain containing 7)
- ALG14 (ALG14 UDP-N-acetylglucosaminyltransferase subunit)
- APBB2 (amyloid beta precursor protein binding family B member 2)
- ARHGAP22 (Rho GTPase activating protein 22)
- ARHGAP29 (Rho GTPase activating protein 29)
- ARHGEF10 (Rho guanine nucleotide exchange factor 10)
- ARMC9 (armadillo repeat containing 9)
- ASPH (aspartate beta-hydroxylase)
- AXL (AXL receptor tyrosine kinase)
- BEND6 (BEN domain containing 6)
- BTNL9 (butyrophilin like 9)
- C4orf36 (chromosome 4 open reading frame 36)
- CAV2 (caveolin 2)
- CCBE1 (collagen and calcium binding EGF domains 1)
- CCDC122 (coiled-coil domain containing 122)
- CEP112 (centrosomal protein 112)
- CLDN11 (claudin 11)
- CNKSR3 (CNKSR family member 3)
- COL8A1 (collagen type VIII alpha 1 chain)
- CPEB1 (cytoplasmic polyadenylation element binding protein 1)
- CSPG4P12 (chondroitin sulfate proteoglycan 4 pseudogene 12)
- DCBLD2 (discoidin, CUB and LCCL domain containing 2)
- DNAJB4 (DnaJ heat shock protein family (Hsp40) member B4)
- DNAL1 (dynein axonemal light chain 1)
- DOCK7 (dedicator of cytokinesis 7)
- EVI5 (ecotropic viral integration site 5)
- FADS3 (fatty acid desaturase 3)
- FBXL2 (F-box and leucine rich repeat protein 2)
- FER (FER tyrosine kinase)
- FERMT2 (FERM domain containing kindlin 2)
- FGF2 (fibroblast growth factor 2)
- FGF5 (fibroblast growth factor 5)
- FKBP14 (FKBP prolyl isomerase 14)
- FKBP9P1 (FKBP prolyl isomerase 9 pseudogene 1)
- FLRT2 (fibronectin leucine rich transmembrane protein 2)
- FOXL2NB (FOXL2 neighbor)
- GJC1 (gap junction protein gamma 1)
- GREM1 (gremlin 1, DAN family BMP antagonist)
- HRH1 (histamine receptor H1)
- HSPA4L (heat shock protein family A (Hsp70) member 4 like)
- ITGA11 (integrin subunit alpha 11)
- LARP6 (La ribonucleoprotein 6, translational regulator)
- LRP12 (LDL receptor related protein 12)
- LRRC49 (leucine rich repeat containing 49)
- MCFD2 (multiple coagulation factor deficiency 2, ER cargo receptor complex subunit)
- MIPOL1 (mirror-image polydactyly 1)
- MOK (MOK protein kinase)
- MORC4 (MORC family CW-type zinc finger 4)
- MSX1 (msh homeobox 1)
- MYO10 (myosin X)
- NALCN (sodium leak channel, non-selective)
- NAV3 (neuron navigator 3)
- NEDD4 (NEDD4 E3 ubiquitin protein ligase)
- NT5DC3 (5'-nucleotidase domain containing 3)
- OPHN1 (oligophrenin 1)
- OTUD7B (OTU deubiquitinase 7B)
- PCDHGA6 (protocadherin gamma subfamily A, 6)
- PCDHGA8 (protocadherin gamma subfamily A, 8)
- PEAK1 (pseudopodium enriched atypical kinase 1)
- PGM5P2 (phosphoglucomutase 5 pseudogene 2)
- PHLDB1 (pleckstrin homology like domain family B member 1)
- PKD1L2 (polycystin 1 like 2 (gene/pseudogene))
- PLEKHH2 (pleckstrin homology, MyTH4 and FERM domain containing H2)
- PPFIBP1 (PPFIB scaffold protein 1)
- PTPN14 (protein tyrosine phosphatase non-receptor type 14)
- RAB3B (RAB3B, member RAS oncogene family)
- RASAL2 (RAS protein activator like 2)
- RASSF8 (Ras association domain family member 8)
- RBMS3 (RNA binding motif single stranded interacting protein 3)
- RILPL1 (Rab interacting lysosomal protein like 1)
- RPGRIP1L (RPGRIP1 like)
- RUFY2 (RUN and FYVE domain containing 2)
- SLC7A11 (solute carrier family 7 member 11)
- SNAPC1 (small nuclear RNA activating complex polypeptide 1)
- SNTB2 (syntrophin beta 2)
- SRGAP1 (SLIT-ROBO Rho GTPase activating protein 1)
- STEAP2 (STEAP2 metalloreductase)
- STK3 (serine/threonine kinase 3)
- SUSD5 (sushi domain containing 5)
- TBC1D8B (TBC1 domain family member 8B)
- TFPI (tissue factor pathway inhibitor)
- TLCD2 (TLC domain containing 2)
- TMC7 (transmembrane channel like 7)
- TOR1AIP2 (torsin 1A interacting protein 2)
- TSPAN10 (tetraspanin 10)
- TTC7B (tetratricopeptide repeat domain 7B)
- TTL (tubulin tyrosine ligase)
- TTLL7 (tubulin tyrosine ligase like 7)
- TYRO3 (TYRO3 protein tyrosine kinase)
- UGGT2 (UDP-glucose glycoprotein glucosyltransferase 2)
- VGLL3 (vestigial like family member 3)
- WTIP (WT1 interacting protein)
- ZBTB8A (zinc finger and BTB domain containing 8A)
- ZNF37A (zinc finger protein 37A)
- ZNF774 (zinc finger protein 774)
